ELOVL3 (Homo sapiens): relations recorded in MSigDB transcription factor motif sets

ELOVL3 has its expression controlled by MECOM; TCF3.